GO term: ammonium channel activity
Species: Candidozyma auris
Database: Gene Ontology annotations
Description: Enables the energy-independent facilitated diffusion of ammonium through a transmembrane aqueous pore or channel.
Identifier: GO:0008519
Parent terms: is a channel activity
Aspect: molecular function
Evidence codes: IEA electronic annotation

Genes annotated directly: enables, IEA (4):
- CJI97_004574
- CJI97_002871
- B9J08_002815
- CJI97_002683
